Organism: Rattus norvegicus
Source: Alliance of Genome Resources disease annotations
Evidence codes: IEA electronic annotation

Associated genes (2):
- Mfrp (membrane frizzled-related protein): implicated via orthology, IEA based on C1qtnf5 (Mmu)
- C1qtnf5 (C1q and TNF related 5): implicated via orthology, IEA based on C1QTNF5 (Hsa), C1qtnf5 (Mmu)

Disease: late-onset retinal degeneration
A retinal degeneration characterized by autosomal dominant inheritance of night blindness and drusen deposits, progressing to severe central and peripheral degeneration, with choroidal neovascularization and chorioretinal atrophy with onset in the fifth to sixth decade of life that has material basis in heterozygous mutation in the C1QTNF5 gene on chromosome 11q23.
Identifier: DOID:0060869
Synonyms: C1QTNF5-RELATED CONDITION; late-onset retinal degeneration, autosomal dominant; LORD
Parent terms: is a retinal degeneration
